Gene set: TG(22:0/20:5(5Z,8Z,11Z,14Z,17Z)/18:1(11Z))
Species: Homo sapiens
Database: Harmonizome dataset HMDB Metabolites of Enzymes
Link: http://www.hmdb.ca/metabolites/HMDB46910
Set type: metabolite
Association: protein-metabolite associations by manual literature curation
Measurement: association by literature curation

Genes (34):
APOA1, APOA4, APOA5, APOB, APOC3, APOE, CD36, CEL, CES1, CETP, CPT1A, CPT1B, CPT2, DGAT1, DGAT2, LIPA, LIPC, LIPE, LIPF, LIPG, LPL, MGLL, MOGAT1, MOGAT2, MOGAT3,
MTTP, P4HB, PLB1, PNLIP, PNLIPRP1, PNLIPRP2, PNPLA3, PNPLA4, SLC27A1
